Persistent luminal cell, Prostate
Mus musculus, CellMarker 2.0

Papers: Regenerative potential of prostate luminal cells revealed by single-cell analysis. Science (New York, N.Y.) 2020 (PMID 32355025)
Tissue: Prostate
Condition: normal

Marker genes (1):
- Cd24a (CD24a antigen): experiment (PMID 32355025)
